# Heart Defects, Congenital (part 1 of 2)

Organism: Homo sapiens
Source: Harmonizome dataset CTD Gene-Disease Associations
Set type: disease
Association: gene-disease associations by manual literature curation
Measurement: association by literature curation

Genes (5617):
UFD1, HAND2, HOXA3, HOXA1, AFF4, STRA6, ABCB1, MAML3, TBX1, SLC29A3, NIPBL, KLF4, AHR, EDN1, GNA11, GP1BB, EDNRA, ECE1, CAV3, IRX5, PITX2, EYA1, THAS, GNAQ, MTHFR,
TGFB2, ZEB2, NPPB, JAG1, FOLR1, CBFB, RCAN1, TNF, IL6, COL1A1, CASP3, CCL2, ACTA2, CAT, TIMP1, BAX, BCL2, IL2, CCND1, IL1B, EGFR, VEGFA, IGFBP3, CYP1B1, FOS,
IGF1R, CYP1A1, IFNG, SOD1, JUN, IL10, CYP1A2, UGT1A1, NOS2, NR3C1, PARP1, MMP13, SERPINB2, FASN, CALR, MAPK3, CXCL8, PTGS2, MAPK1, GSK3B, CTNNB1, FOXA2, RELA, SLC7A11, ASNS,
CDKN1A, PPARG, RHOB, CEBPB, TAGLN, TGFB1, COL3A1, BDNF, ARHGDIA, IGF1, SPARC, VCAM1, NFKB1, TP53, HMOX1, MKI67, BCL2L1, CCN2, APP, PA2G4, APOA1, TKT, EGR1, FAS, COL1A2,
VIM, MSMO1, FN1, CLIP1, TFRC, INSR, CYP2E1, CCND3, AQP3, FOSB, NOL3, GPX1, FDFT1, HSPB1, ALB, EIF4EBP2, CTSB, PIK3R3, IL4, HMGCS1, HSPA8, SPP1, TGIF1, CD44, GDF15,
IGFBP2, PKM, GCLM, GSR, NREP, GATA6, CLU, AIFM1, ATF3, ANXA5, NFE2L2, IFRD1, BCL2L11, GH1, DHCR7, DUSP1, PHLDA1, TSC22D1, STC2, AGT, RXRA, SLC16A1, IGFBP4, PDIA3, HSPA1A,
MYC, CTSL, PLPP3, BMP4, LHB, CYP3A4, SOCS2, PCNA, MFGE8, NFKBIA, GCLC, ECH1, HIF1A, AK3, JUND, FGF9, DSC2, PDGFRB, HBEGF, IL1A, PLAT, SRD5A1, PMAIP1, HSPH1, ABCC3,
GLUL, TIMP2, FABP4, TIMP3, S100A8, ACLY, MAPK14, GLDC, ZEB1, HDAC1, NTRK2, RPSA, CREM, HSPA5, SPTBN1, G0S2, APOB, DDIT3, PPARA, OCLN, ALDH1A1, EIF5, CREB1, INS, CITED2,
LSS, CFLAR, ROCK2, MDM2, NRP1, IRS1, SOD2, ARL4C, CALD1, NQO1, HSP90AB1, STIP1, NOS3, ANXA4, PDIA4, LPL, TNFSF10, CYCS, MMP2, S100A10, INSIG1, TIPARP, GSTP1, IDI1, ITGB2,
F2R, EMP1, ARC, LDLR, CXCL10, SOX9, HNRNPAB, CXCL1, AHCY, SRM, TMEM97, SERPINE1, ICAM1, SDF2L1, MTF2, NUPR1, PAM, PEBP1, MAPK8, IL1R1, F3, TTR, ACTR3, PTK2B, XBP1,
CCND2, PSMB9, CYP26B1, NACC2, TSPAN13, THBD, PRL, TJP1, LOX, CREBBP, EEF1A1, GSTO1, RBP1, APRT, LMO7, EPHX1, AKT1, SULT1A1, PTEN, UCHL1, SPARCL1, APOE, IL12B, MPO, CASP9,
BNIP3, KRT19, RGS2, XDH, MMP9, MFAP2, EIF3A, MAP3K8, SQSTM1, SLC11A2, TNFRSF11B, YWHAE, MAT2A, UNG, HSP90AA1, CASP8, CHSY1, MET, CYP27A1, GHR, TGFB3, RARA, EPHX2, ALDH2, ABCC2,
ARNT, EGR3, LPIN1, TOB2, FADS2, ENPP2, ODC1, HMGB2, SLC1A2, GADD45B, ISL1, GABPA, FOXO1, GSTM1, SLC27A2, NT5E, IER3, JDP2, SEPHS1, NR1I2, DNMT1, TH, GPAT3, SPON1, RETSAT,
CDH1, DNAJB9, ITGAM, TXNIP, KRT8, SRXN1, ATRX, COX5A, ENTPD5, ACAT2, PAK1, ZBTB20, PRKACA, LOXL2, GPX3, NEDD9, CBR3, ENAH, CFL1, TPD52L1, ACOX2, CDKN1C, LAMA3, GSTM2, AURKB,
DDX6, DES, UGCG, PPIF, RPS6KA1, PTGS1, PRLR, MAP2, ALAS1, FLT1, EGF, PDE4DIP, TNFAIP2, TUBA4A, MDK, GNAS, OSBPL1A, CRYAB, CTH, PCK1, TSHZ1, CPED1, SLC22A7, ABCC5, HAL,
CBS, TRIB3, FBLN1, THRB, PRDX2, SLC3A2, MYOF, LCN2, CD36, HGF, IGFBP5, GAPDH, MAPT, GSTM3, CLIC4, WIPI1, ADORA2B, ZC3H13, CHDH, BHMT, PDGFA, G6PD, ID2, CYP2C19, GSTT2,
MTR, GPT, CPT1A, UGT1A6, ATM, TLR4, CAV1, PIK3R1, EFNB2, STAT1, ITGA1, SOS1, SCARB1, UVRAG, RO60, IL6ST, HADH, CCNB1, GEM, ADD3, BUB1, CDC42, PMP22, TFDP2, DDX21,
UCP2, DUSP10, MAFF, ATP2A2, CTSD, GNG4, FUT4, JAK1, GAP43, PLA2G4A, PPM1A, RND1, CD47, PRKCE, AR, GRIA3, KIF1B, NR2F2, FABP5, KCNH2, MAP4, PTPRO, BLNK, TPI1, AK4,
SMAD3, CDC20, GPX2, STX3, ANXA2, RHOA, LYN, DDAH1, SOCS1, RASD1, KRT18, CYP26A1, KLHL24, NFIB, EMP2, RIOK3, RARRES1, RNF5, THRSP, TCF7L2, NEFL, SPC25, DUSP6, SDS, ST13,
S100A4, S100A6, TMC5, SCAF11, GABRP, RUFY3, RDH10, FHL2, CYP3A7, ECI1, CKB, PDE4B, NR4A1, LRAT, BLVRB, WNT5A, POR, FABP6, APOA4, PLIN2, FAABTP, STAT3, AQP4, PER3, SPSB1,
HSPD1, KDR, ATF2, RGS16, CKM, CCNB2, ABCA1, PDGFRA, H2BC21, GM2A, MYCBP, PLEKHA5, RND3, ACSL3, NOX4, AFP, NAMPT, CRYBG2, GLS, MMP8, BIRC5, EDNRB, NPY, IL1RN, SLC2A4,
PRKCA, MAPK9, PIR, WDR4, RBP4, SGK3, MED13L, HSPA1B, OPRM1, NT5DC2, KRT7, ANKRD12, RBPMS, CCL3, CCNA2, SLC38A2, GATA4, GOT1, GPX4, MAOA, CYP2B6, SHMT1, KPNB1, PGRMC1, NDRG1,
GLRX, WNT5B, TENM3, FSHB, ABHD15, CCDC88C, GADD45A, NR1I3, MBP, INHBA, CHAC1, NCOR1, MYB, NCF1, DCXR, ISYNA1, BDH1, CNN1, LAMC1, HMGCR, FOXQ1, PTPRD, CDKN1B, SLC2A3, DRD2,
CHST15, PTGDS, CCDC80, TK1, IKBKB, MMP1, PCSK5, DST, GFRA1, ARMC8, MELTF, OAT, PSMB2, SMAD7, LMNB1, IHH, ATP8B1, NME1, IVNS1ABP, MEIS2, SPRED2, CHCHD10, PKIA, TMED5, ARHGAP26,
SDHC, UHRF1, HERPUD1, PLCB1, ASPH, CSRP2, BAD, BTG2, SQLE, SP1, SEC62, BCL11A, PDK4, GLO1, LARP4B, SOX17, CPPED1, TUBA1A, HSD17B2, MME, VEGFC, PDIA6, GJA1, KLF6, ADRA2A,
PTHLH, TMPO, MAP1B, CHN2, ACKR3, RARB, PRNP, G6PC1, FGF2, CD14, IL11, ABCG1, SLC20A1, FOSL2, FASLG, CAMK2D, PRSS8, IL13RA1, NPR3, NR2F1, COQ8A, RBBP4, EZR, IL33R, MANSC1,
USP53, SIN3A, DDIT4, CDC14B, SLIT3, KLF13, CYP2C9, HRAS, DEPP1, COL2A1, SREBF1, MMP3, PYGO1, ZBTB35, CLDN1, SAT1, ANK2, FRMD4A, TPP2, PEA15, IGF2R, COL5A2, GRIA2, TGFBR2, PHGDH,
SLC30A1, NUSAP1, SERPINH1, KLF10, DNMT3A, TMEM63A, POMC, SEMA3E, FGF1, BAG1, CYP7A1, PPARGC1A, MARCKS, NCF2, EAF2, ABHD5, RAB8B, GALM, NEXN, CLTB, HINT1, RHOBTB1, YAP1, TNFSF11, LDHA,
CD40, LPAR1, PSAT1, HMGA2, ADH4, CX3CL1, CDKN2C, CASP6, PRKCD, CP, CA2, PRKCB, BRCA2, CYP51A1, COX6A1, PFN1, FLOT1, CENPU, LATS2, NUDT4, FAM110C, MYOM1, RUNDC3B, ACADL, CSNK2A1,
POSTN, TAF1A, ABCG2, GFAP, HSD17B7, BMAL1, SLC25A4, NFIX, BUB1B, N4BP2L1, KCTD12, AADAT, CYP19A1, BBC3, RRBP1, FADD, MGLL, HIPK2, NHERF1, NFAT5, TPX2, SEH1L, SMYD2, PPM1K, PHB1,
KIF20A, DHCR24, AEN, PLA2G12A, RASL11B, GALE, MID1IP1, WWTR1, SLC16A7, P4HA2, TNFRSF11A, RFC3, HOMER1, TFPI, IFNGR1, PLK1, ACACA, SCD, MT1A, COL6A1, ALDH1A3, ARRDC3, TGM2, CCNG1, C1QBP,
RPL5, KRT15, NOP56, CDK5R1, LIMA1, DDT, FGL1, SMARCA2, RAF1, RASGRP2, SLCO4C1, PRDX1, ADRB2, ENC1, GPD2, ACOT2, RNASE4, GUCY1A1, ACSL1, CYFIP2, GRINA, TCF3, PLCE1, CCT6A, EPAS1,
PCOLCE, PNPLA3, RCAN2, PHLDA2, MMP10, SMAD2, HNF4A, RRM2, ANGPTL4, CCN1, EBPL, CSRNP2, CNKSR3, BAG5, FEM1C, SAXO6, QKI, GGCX, IGF2, NR1D2, RECK, ABHD2, LRRFIP1, OLFM1, MDH1,
PPP1CA, BTG1, HES1, BHLHE40, ELOVL6, ANXA1, REL, IFIT3, ZCCHC14, FHIP2A, ZDHHC11, TRAF4, CCPG1, IMPA2, CALCA, HSPA4, ALDOA, KDSR, PURB, FAM110B, B3GNT5, TMTC1, LYSMD2, MEOX1, ABHD11,
PDE5A, SDC2, ALCAM, MYH6, GSTA2, SERPINB9, BIN1, DICER1, HNRNPDL, WNT4, FEN1, ITPR1, UBE2C, ME1, SLC2A5, SLC29A2, DCAF8, STAMBPL1, WWC1, OSBPL3, C1QTNF4, NGF, ITGA3, TGFB1I1, DSP,
HNRNPK, AGO2, ADH5, HSPB6, DUSP8, CADM1, ESR1, TAP1, SOCS3, GRIP1, PFDN2, CDK2, AURKA, SLC40A1, ACADM, GLIPR1, SYNE1, CRIP2, ATP2B4, PROS1, HSPE1, PER1, LBP, CYP4A11, RTN1,
MIR22HG, BCO1, ZHX2, IPO5, AREG, EIF1AX, WLS, RYBP, ISOC1, JADE1, PGK1, DHRS3, AOX1, CDCA7, QSOX1, PBX1, EIF1, APLP2, TNFRSF12A, DNAJB1, CYB5A, CTSK, COL18A1, MVD, F5,
SELL, IL18, H2AX, TOP2A, PON1, MEIS1, PLLP, RPRM, BMP2K, RNF145, MYL6, RRAGC, DVL1, SIVA1, ENO1, GPC1, NRP2, FLNB, TTC3, CDK5, ERRFI1, HMGCS2, NR4A2, H19, SOX4,
CST3, SRGN, RB1, IGFBP1, NDC1, NAA15, IRAK3, SEPTIN4, PPP2R5E, TBL1X, CHEK1, EPCAM, TUBB, HSPB8, EFNA1, TPM1, SLC23A2, WFDC2, HYOU1, GAL, ABCC6, WEE1, ACTB, RESF1, CCDC28A,
AMOT, AVP, DOCK9, KDM2B, SLCO2A1, EXOSC4, GRIK5, EIF4G3, LMO4, CUL4A, FA2H, DLST, TMEM106B, CFB, ASS1, EGR2, IRF1, TF, GADD45G, PHYH, ENPP1, IRF9, DNPH1, N4BP2L2, TMTC2,
NTF3, KLF5, CAPZB, CLN8, CREB5, S100A9, CD200, PEMT, MLLT3, FYN, USP3, CDCA5, MYLIP, RAB31, XIAP, UGDH, C1S, EIF4E, ZNF148, ATOH8, HS2ST1, PPARD, AKR1C3, ACAA2, GSTM5,
WIF1, FERMT2, RBM24, UBTF, SPRED1, UBFD1, FUS, JUP, GRIK2, HSD17B10, GRM1, RYR2, RETREG1, SLC37A4, EHBP1, IER5, IFITM1, SORT1, FRMD6, ZBTB16, NSDHL, GPM6B, SCAMP1, RLIM, SEC63,
TIA1, PARVA, LGALS3, ADIPOQ, SKP2, GPNMB, SLC7A2, BACH1, HSPA9, DKK1, GDNF, TNFRSF10B, ADCY9, QPCT, PDP2, GALNT10, SMTN, KHK, MAP3K4, MAGED2, PGAM2, TENT5C, RBM12, IQCE, UBXN2A,
HSD11B1, PDGFB, MKRN1, TBC1D16, MTERF3, TMPRSS6, CA3, ELF3, IRS2, GRIN1, RUNX2, SESN2, CDK4, PSMA1, TOB1, AKR1D1, ACSL5, ABTB2, DNAJC10, CSF2RA, MATN2, EFEMP2, LGR5, FILIP1L, EHD1,
PER2, TAC1, PENK, FKBP1A, DCLK1, BARD1, PRKAA2, TFF3, MCM4, ITGB1, F2, TMEM204, KANK2, FITM2, OGFOD1, HOXB2, AFMID, TUT7, DIPK1A, PEX7, NHLRC2, SMC5, CDC42EP3, XRCC4, EFHD2,
ARPP19, CAMK2G, SYNGR1, FUCA1, PTPRN, GPX7, HSD11B2, SCNN1A, CD38, MAP2K6, PTP4A1, MT3, SNAI2, SHH, TCP1, ACTG2, CSRP1, TNFRSF19, MYH10, PTK2, THBS1, DCN, SLC7A5, MAP3K5, DPP4,
KRT5, CYBA, ADM, ID3, PITPNC1, NCOA3, SCN1A, EXT1, SULF2, CRABP2, HS3ST1, NPL, CAP2, RPS6KA3, AMD1, H2BC5, FBXO9, PRKAB2, CASP7, TENT5A, NCALD, TUFM, PTPRF, MAL, SNRK,
NUCB2, RAI14, UGT2A1, SERPING1, TFF2, CEBPA, ATP5F1B, FST, KLHDC4, CYBB, KHNYN, CCNE1, KLK10, TSPYL4, SART3, RASAL1, TXNRD3, NTM, PLTP, CAMK2B, RARG, CIDEA, SMOX, PTGER2, GNAI2,
FMO5, DNAJA1, MYH7, PIM1, ADCY6, SERPINB8, CRABP1, DNAJC12, EIF3C, CD34, DHRS9, ABCA5, PMVK, PRKCQ, FAM107A, EBP, ADAM17, OGDH, ACADVL, LCK, SLC39A8, BACE1, INSIG2, CYP7B1, VLDLR,
BIRC3, MAP2K2, KEAP1, CPEB4, RAB27B, GAMT, SCD5, SLC4A7, ITGB8, PNN, RUNX1T1, CPD, TRIM24, SULT1C2, PAPSS2, SLC39A14, TACC1, HIBADH, SIRT2, TFPI2, KRT23, LHFPL6, AACS, COX7B, PTPRE,
PNPLA8, HTRA1, CDKN3, SLC22A5, ANXA3, TNC, RASA2, TFAP4, SCFD2, LAPTM4B, PRPF18, YME1L1, RCHY1, QARS, CIAPIN1, NOP16, KLF9, CDC25B, ITGA2, PAH, KRT17, ID4, CADPS2, TDG, SHANK2,
AP1S1, FOXP2, COCH, PGM3, MYL1, FNDC3B, TIPIN, TEF, ARHGEF3, GABARAPL1, PSME4, CYP39A1, RAB3D, TNFRSF1A, DLGAP5, ACTC1, MGST2, MXD1, SERPINE2, NUCLEOLIN, SLC1A4, STK32A, AMBRA1, CYP24A1, GSTA3,
CDADC1, ADAP2, GTF2H2, ANO10, CHST11, IGSF8, BCOR, TAGLN3, TM9SF2, LDLRAD4, KLHL23, ANKRD44, ANKRD46, TENM4, FMN2, CRBN, SOX7, SRPX2, E2F6, ACOT1, FAR2, ASB9, NR5A2, PTPN3, MGST1,
PPP1R3B, ATXN3, GLUD1, ADAMTS5, MBD1, PRKCI, ARHGAP18, LAMA2, HJURP, CYP2D6, AKR7A3, NCOA1, GAD1, CRP, CDCA8, PLOD2, BCAT1, EIF5A, COL6A3, LIFR, CYP3A5, PPP1R15A, ARRDC2, CYLD, SON,
ACOT7, TSC22D3, ABAT, PFKP, SC5D, PF4, ATF5, PGAM1, KRT6A, NARF, SLC25A16, DENND2D, BPNT2, TMX4, DKK2, MLF2, VEZF1, SLC35G1, S1PR5, GPSM1, SH3BP4, MFSD1, PNLIPRP1, YIPF5, CSF2,
BAK1, PSMD4, DACT1, UBE2D3, MTHFD1L, TRIM16, ENPP3, CLGN, RRS1, MGP, ADIPOR2, GPD1, DBP, TRIB1, CENPA, CEACAM1, EIF4EBP1, HSP90B1, RAB33A, FTL, DENND2A, B2M, CIAO1, FHL1, EGLN3,
ANPEP, UPP1, TTK, JUNB, PDP1, FGA, ADARB1, ACY1, DKK3, TSKU, KCNK1, DMAC2L, PDCD5, PRDX6, DPYSL3, UBE2B, MCM2, ARHGEF7, SRSF3, SLC10A1, EFNB1, HSPG2, ECE2, HLA-G, INSL6,
RICTOR, DNAJC15, ANGPTL6, GNB4, CCDC90B, EYA2, CENPQ, MTHFD2L, GMPPA, SEPTIN6, NLN, ELOA, GPR88, ST6GALNAC4, HSPA4L, VNN1, HPGD, FDPS, SNCA, VGF, THRA, BBOX1, SLC6A13, ADCY7, SLC13A2,
FBXO30, ATP5PD, MMD, SVIL, SET, GRIN2A, HPCAL1, NFE2L1, EIF2AK3, LTBP1, SERTAD1, IL17RB, TACSTD2, EIF4B, MAFB, YWHAZ, DNAJC3, CES1, NOTCH1, CDH2, ZFP36, MAP1LC3B, LIN7B, CBX6, MSRB3,
DYRK3, CYP4B1, SDC1, DENND5A, MEF2C, AKAP12, SRR, HELLS, FAM43A, CABYR, PBX3, PRPF40A, AKR1B1, CBX5, FBP2, HSD17B11, CLIC1, CAVIN3, IREB2, CBLB, STK17B, RBBP8, PLCB4, MYO5A, E2F1,
ITGA5, PPP3CA, CCNA1, MTHFD2, MGST3, NES, MCM7, CHIC1, COPS6, EPYC, FAM117B, BCAP31, CR2, TUBA1B, MMP14, OXT, FGFR1, HSD3B1, GNE, SERPINA6, GARS1, HDAC5, TM7SF2, ALDH18A1, FUT8,
ABCC1, FSCN1, TGFBR3, MSX1, GDF10, CAPRIN1, BAZ1A, NFKBIZ, SLC29A1, RAD51AP1, E2F8, NRF1, LCAT, DENND2B, TRAK1, PDZRN3, PDAP1, TMEM50B, NUP98, FNDC5, RORB, HSPB2, SLC66A2, ARHGEF28, HSPBAP1,
CDK13, SH3RF1, TRIM14, GRHL1, CMTM7, MIB1, TBC1D1, PES1, FMO4, BLCAP, AQP1, CDK1, BCHE, ATF4, FOXM1, KPNA2, ALDH6A1, PRC1, IGFBP6, KIF23, CCL5, SFPQ, PGD, FKBP5, H6PD,
COL6A2, RPA2, AGRN, FADS3, TWIST1, MEF2A, PTPRK, PSMC3IP, ST3GAL5, STAT4, CFD, FBN1, SFN, MYCN, FKBP4, C3, GCNT2, SMPD2, SIPA1L2, NTN4, HS6ST2, HCLS1, FASTK, OAZ2, OAZ1,
ITM2C, TTLL12, GAB2, VIL1, SPTBN2, KRT14, ALAD, CDON, HLA-E, HNRNPH3, AXIN1, PRKX, SPR, CPSF6, CMBL, UNC13B, PRICKLE2, SMC6, KIF5C, MASP1, MOSPD1, BZW2, PANK3, EFNB3, SST,
CCNF, CD74, MSH6, CHST9, VOPP1, FBXW9, NR1H4, GZF1, RTTN, VWF, NFKB2, HMMR, TCF4, ACTG1, PROC, DHFR, SLC2A2, DCT, BASP1, CRISPLD2, HSD17B6, ELL2, ANK3, CHPT1, IFITM3,
NAB2, ARHGDIB, HAO2, FKBP14, SLC66A3, GNS, EPHA7, PCDH18, SKI, AHCTF1, KLF3, METRN, ME2, POU3F1, SLC30A10, DDX39B, MOXD1, FOXO4, PSEN1, SDC4, RASSF5, PPP4R3B, ATP6V0E2, PEX3, CERT1,
CAPN6, SLC22A2, STOM, NID1, STAT5B, IL10RA, SLIT2, DNAJA2, KIF22, DLAT, ENPEP, BCAR3, CCNL1, FBXO32, KIF2C, RPS6KB1, LEP, TFAM, SLC19A1, GRIA1, NTS, AZIN1, GRB14, IL1RAP, ARL6IP5,
PCDH7, KCNJ8, NIBAN1, BMPR2, GCNT1, ABLIM3, MPZL2, KPNA1, NSFL1C, CTDSPL, SLC35B1, ACIN1, PJA2, BAZ2B, GCA, CXCL2, TGS1, MFF, HMGXB4, C21orf91, NEURL2, CES2, SELP, FADS1, CD83,
BNIP3L, RAD50, RAD51C, COL12A1, HNRNPH1, LXN, DPYSL2, ATP1B3, NME2, PDLIM1, RAD23B, SLC25A10, CDK6, ILK, PALLD, PDPK1, STAT2, PDE4D, RXRG, PTGER4, CCL20, NKX2-1, EEIG1, ANAPC5, FLRT3,
INPP4B, CMTM6, TMEM45A, ATP6V1C1, SNX16, PFKFB2, UPP2, CEP57, RUVBL2, MCC, TOMM70, METRNL, ZCCHC7, HECA, PLEKHA1, KAT6B, OTUD1, GSTA1, AKT2, CD9, CEL, LOXL1, VKORC1, ADH7, PPP1R10,
SORL1, PTN, F8, CD55, CPT1B, DNMT3B, PLAU, PSMD1, BAMBI, IVL, PDLIM7, ATP6V1A, CRYZ, EIF4A1, LY6E, KPNA5, SEMA5B, GIMAP5, LAMC3, ZBTB18, GSDMD, CHCHD7, SERPINA5, THOP1, RPL9,
FNIP2, LIMK1, LDAF1, CD37, THSD4, PCGF1, DNASE1, CA8, DENND5B, YLPM1, SLC25A44, PHF13, CES4A, LYAR, HAGH, SLC25A36, AGPS, ABL1, NAV3, HDLBP, LIMK2, CDC25A, DIDO1, ATOX1, PLSCR4,
DOCK4, EP300, HOMER2, GASK1B, PLEKHO1, GAS6, CUL1, IDS, SYT12, TSPAN5, HSPA2, TNFAIP3, GSTA4, MB, TXNL1, NPHS1, AS3MT, PEX11A, SLC25A25, CROT, TPD52, FOXA1, CSRP3, BCAR1, AKR1A1,
PPP1R1B, RAD51, STMN1, ACO1, GATA3, BEX2, SCHIP1, SNRPD1, PPAN, RNASET2, HNRNPF, SLC32A1, AQP5, CLK4, INTS6, TSC22D2, RFTN1, DSG2, CYB5R1, SMARCA5, ACP1, FH, SRPK1, ITGB6, DYNLL1,
OLFML3, AK1, PAFAH1B1, PHEX, PRMT1, CYP17A1, BID, CALM1, SIGMAR1, MYLK, TGFBR1, APAF1, KIFC1, IGFBP7, AK2, PPL, GAD2, ATP1A2, P2RY2, RPS19, POLD1, MBOAT2, PABPC1L, SLC4A8, FZD10,
CTNNBIP1, CEP95, LGALSL, FBXW2, WASF1, DDO, SCMH1, YOD1, PWWP3B, SLC25A17, MORF4L1, MT2A, TMEM163, MTCH2, TIAL1, SLC38A1, CNBP, RGS17, OGFRL1, AP1S2, REV1, TUSC3, RUVBL1, ARRDC4, RBM5,
FLI1, CNN2, EHD3, MN1, SEMA6A, SERTAD2, SASH1, KDM4B, FAIM, SPRY1, SATB1, GUSB, ITGA4, BCLAF1, TNFRSF21, GRB10, TCF19, TRAF2, NQO2, FDXR, IDH3A, USP2, RAC1, COMT, SLC22A3,
PDYN, PDXK, RAPGEF2, JARID2, SYNPO, ZMIZ1, SMAD5, GNA14, FOXP1, SCLY, CELSR2, DLG4, TBXAS1, ETF1, RCN2, ST8SIA4, MYO1B, SHCBP1, TNS1, CRIM1, PLXNB2, DLD, ASF1B, SRI, MICAL2,
MBD2, EEF2K, SEMA3B, SEPTIN11, HSD17B4, DNAJB4, ABCD4, TRMU, KCTD20, ALG9, MYSM1, SLC37A2, TIMM8A, ENOPH1, RAB11FIP2, TMEM11, SLC35A3, ARMC9, BNC1, FABP3, PTGES, SERPINA3, PROCR, CKAP2, ST6GAL1,
GNB1, NOLC1, CPS1, RGS9, APBB2, POLR3K, ROR1, CALML4, IRX3, NPTX2, SMURF2, SFXN4, DRAM1, TPBG, UQCRFS1, COQ10B, ZMYND8, CREBRF, CYP4F2, PIM3, EPHA2, PAWR, KYNU, POLA1, AKAP9,
PGF, ELOVL5, CRH, GSTT1, MCAM, GABRB1, DHRS4, APCS, CSK, DDC, MTARC1, KCNK5, COL14A1, PSMD11, INPP1, AMIGO2, CPM, PELO, NPAS2, FXYD1, POLR1B, NDUFB2, GPI, GFPT1, PDE3B,
KCNB1, SCG5, RBM14, NDUFS8, PTER, FNTB, ARHGAP5, LACTB2, PSME3, DAD1, ELOVL1, CDV3, AMN1, ERGIC1, IPMK, DOCK1, COQ4, MORC4, TTYH2, MIR93, CRYBG3, ARHGEF9, DAZAP1, NDFIP1, TTF1,
IRX2, FAM81A, EMC3, CENPV, CYBRD1, SLC44A3, NUDT18, RAB26, SLC39A3, SCGB3A2, NAPSA, PLCXD2, MTMR9, MRC2, ASPNAT, UGT2B7, ACHE, PTCH1, RSAD2, ELN, NCAPG, ABCD3, PRSS23, MAP2K1, ANGPT1,
NDC80, ATP1A1, GCK, SLC2A1, SYT1, BEX3, SLC31A2, CSRNP1, PMM1, CDC27, LPP, BCAT2, G2E3, AKT3, FGD4, MPST, IL12RB1, LRBA, DEFB1, NNAT, TAF9B, CAVIN1, SFTPB, AHRR, TGM1,
TNFSF9, SERPINF1, OPRK1, PLK2, CDKN2A, CHEK2, IL33, ADH1A, NFIA, ADAM19, CLMN, SLC25A33, IP6K2, DLX5, F11, DACT2, PRPS1, SLC20A2, PAX3, CCN4, ADAMTS9, RIT1, ACOT4, LAMA4, RAD18,
SAMSN1, PHF20, SNCAIP, PTGR2, MAGEE1, ADAM2, METTL27, KLHL27, RAB39B, GNPAT, UBAP2L, PIF1, MYOZ2, LOXL4, SNX13, AP3S2, DHX30, ABI3BP, SGTB, NAA10, FBXO8, PGAP1, FBXL7, UCK1, CCDC93,
PPP1R16B, FGB, NEFH, SYNCRIP, AXL, NAP1L1, ZFP36L1, PTMA, S100G, PPP2CA, TRIP13, FMO3, CYP11A1, GSN, GLT8D2, AARSD1, LRRC57, PARD3, CYP2J2, PIAS1, MMP11, TAX1BP3, TNNI2, PRICKLE1, MLLT11,
KLF12, RALGDS, GMPS, PCP4L1, SRPK2, ERCC1, ALPL, RELN, HBP1, ALAS2, COL11A1, NEDD4L, GMNN, AHNAK, CXCL14, RUNX1, CDC6, SLC25A47, LHPP, ALDH3A2, PWP2, SNRNP200, SLC75A1, INF2, HELQ,
F2RL1, CNKSR2, KLHL9, GABRB3, COIL, APOD, PRXL2A, THY1, XPO5, TET1, MAFG, SENP7, CTPS1, MUC1, FIP1L1, U2AF2, IFT20, HNRNPA2B1, GSTK1, ST3GAL3, GPRASP3, POMGNT1, KLHL14, SORCS2, SWAP70,
TDRD3, ZBTB2, SRSF4, KCNG1, RBM43, ANTXR1, NUP153, CSTA, AVPI1, ARHGAP29, ACAN, DDAH2, LYPLA1, ATP5MC3, ZAP70, HMGN3, PLP1, DDR2, GPR137B, SMOC2, TARS1, MBNL1, CRYM, S1PR3, HEBP2,
FRY, TNIK, SGK1, PGR, PSMB5, HK1, ARG2, S100A11, CEBPG, SORD, CENPE, RTN4, NPPA, CXCR4, LGALS1, ACTN4, HNRNPR, RANGAP1, DLL1, GRK3, HHIP, PSMA7, DBT, FGF8, S100A1,
TAF1D, PDLIM2, MAG, MYO6, SRPX, HIVEP2, RBMS1, RAB30, PDE4A, ENO3, IKBKG, LIG1, HMGA1, RRAD, COX4I1, MCM10, TFF1, UGT2B17, PDSS2, LRRN1, HKDC1, URI1, HOOK1, VPS29, CEP350,
DHPS, CSPG5, ACTR1A, RUFY2, MRTO4, FILIP1, LCOR, RSPO3, TENT5B, SERPINA12, PTPRB, GKAP1, ANKHD1, CCNT1, EARS2, PACSIN3, NOB1, ZMYM2, ZMYM6, IL12A, AKR1C2, ERBB2, DAB2, DGAT1, CYB5R3,
SHC1, BIK, GSS, SLC22A1, CPEB2, FKBP1B, ABLIM1, HOPX, ITSN1, EEF1D, FZD5, TANK, ARID5B, DNAJA4, SARDH, UBE2H, CABLES1, PSMA6, RNPEP, SLC41A2, MCL1, YBX2, UTP23, CFAP97, YIPF6,
CDCA3, PPP1R3C, MGMT, LEPR, KCNA5, FUBP1, ILF3, PLEKHF1, TSLP, GNA12, EXOSC2, SLC7A8, PYGB, SGK2, MARCKSL1, TYRP1, NRTN, LMAN1, FAM107B, KCND2, PSPH, ITGAV, CDO1, ETS2, ALDH1A2,
EZH2, LAMC2, ACSL4, VCAN, ERGIC2, ATP10A, B4GALNT1, KIFC2, ISLR, DNAJC19, PAQR8, PUM1, KLHL29, SGMS2, CREB3, IFT57, ACAD8, GRIN2B, ADAT2, MDFIC, CALN1, EPC2, GRHL3, SOX3, GOLGA3,
SNRPE, RAB43, PTPRH, CNOT7, PCMTD2, HSPA12A, MCUB, FMO1, PHF19, HPS3, GCH1, NRG1, C1QB, NDRG2, SLC1A5, JPT1, SLC25A37, EEF1A2, NFYB, PDGFC, SERPINI1, COX6A2, CD52, GLB1, APOM,
LSR, ECM1, PFKFB1, TNFSF4, RABGAP1L, CSE1L, SPRY4, PKP2, CDH3, PTPRG, PPM1B, CASP4, SYP, RORA, PTX3, SLC9A1, TBX3, CASP12, STAR, DOCK7, RASL11A, PCSK4, OSTM1, KCMF1, SIAH2,
PHF3, PKIG, PLSCR2, H3-3A, TMCC3, REEP1, GRWD1, SLC49A4, DHTKD1, SETD4, HACD2, HACD4, SLC22A9, PRSS35, RAB2A, H4C16, SUSD3, FAM3C, SYBU, PRELP, TRIM36, USP25, PKDCC, STK40, CADPS,
RBBP9, HCN3, RBM47, TEX261, BCAN, LDB2, RCAN3, ARID1B, ADCY5, RIF1, CDH17, SLC31A1, DAPK3, NOG, FZD4, ETS1, LAMP1, ARRB1, SLC19A2, EI24, TRIB2, ATP2A1, IL6R, TJP2, RACGAP1,
SLCO3A1, IRF7, ACTA1, RSRP1, PROM1, PELI1, BMP2, NRIP1, ATP5F1A, WT1, PWWP2A, ZNF532, SELENOI, LACC1, GIN1, TYW5, BAHCC1, TLL2, RCSD1, AP4S1, VMP1, PPAT, RGCC, ADAM8, ATP5IF1,
SCPEP1, PPP2R2B, NSD2, PFN2, MRPS6, CREG1, KLF15, VAT1, IQGAP2, NAT2, SULT2A1, ITGA6, KLF2, ZFAND2A, CGB3, MAF, FOSL1, WDR18, TMED4, CAMTA1, MRPS18A, MRM3, MACO1, CGN, EIF3I,
FBXL4, EXOC3, TBC1D8B, GBA1, UBE2M, TRAM2, ATPAF1, GAK, BTK, STAM2, AIP, E2F4, ECI2, ANKRD28, ATG3, MLX, MOK, SYNPO2, KAZALD1, CLIC6, ERP27, NSG1, MPP1, PCGF5, FERMT1,
NDUFA9, OTULINL, WTAP, ARHGEF1, CFL2, CLDN6, LRP10, LRP11, MIA, MOB3B, PRR16, STK24, PPM1H, STYX, CAPN7, CDC34, HFE, LRP8, MAD2L1, GART, ATAD2, RAPGEF4, RHEB, COTL1, PLAAT3,
CACYBP, BMP7, HEXB, RPL27A, DDR1, CDKN2D, PON2, PPBP, SLC16A10, ADA, ARF1, RANBP1, CCS, DLC1, HSDL2, GBP2, CXCL12, PBK, F10, SESN1, SEC61A1, UNC5B, GSDME, RIPK2, LGMN,
TFAP2A, ASL, RHOU, GYS2, CRK, CA12, SFXN1, COL8A1, FDX1, NF1, PON3, FIGNL1, CD4, UQCRC2, GLI2, DDX17, KIDINS220, PDHX, SSR4, AQP9, UBC, HDC, SLC1A3, RAPGEF6, NFYC,
CHIC2, ATP10D, CTSA, MTPN, HNRNPM, MORC3, ASH1L, AMFR, TULP3, PNMT, ZBTB1, ATP6V0D1, DDX50, NRG4, PLS1, IRX1, MDN1, PKN2, RAB21, SENP6, LRRC59, LMO2, SOX6, PTPRM, TLE2,
PRRG4, LRRC8C, MTMR7, CNMD, RASAL2, CDC50A, HIVEP3, SETX, TRIP10, RAB3C, STX12, PPIB, MXI1, GPAM, ABHD4, DGAT2, CPT2, CAMK2N1, DHRS2, MYL9, SPRR1A, TUBB3, SOX11, SERBP1, ST3GAL1,
ITPR3, TNNC1, PTH1R, RMDN3, CHSY3, UBOX5, ZBTB26, BMP8B, ZCCHC3, STYK1, SPAG7, MBIP, GK5, CASP2, CALU, ACAA1, IFI27, PTMS, NPC1, SYT4, PCSK6, WWOX, SIPA1L1, PPA1, TMEM33,
YWHAH, EPHA3, PLCL2, CDYL, GPBP1, CACNA2D1, CH25H, FBXO31, SPATS2L, WDR72, FZD7, DDX10, OGA, CEP170, EIF3B, MAP4K4, RHOJ, MEIG1, GRM8, LHX6, SH3GL3, STEAP2, CHD1, CSNK1D, UBE2S,
SPRR1B, SNAP23, AIF1L, DUSP11, SART1, PRMT7, NANOS1, SPINK5, CUL4B, MAPRE3, RBBP6, PTGFRN, SPAG4, ABHD12, POU2F1, TMEM47, BCAM, SCN4B, LRP6, SERINC5, RIPOR2, BCL6, DIO1, CEBPD, TYMS,
REN, SMPD1, IFI30, RAN, NPY1R, PFKM, GRK5, OTC, NGFR, MAP3K1, CENPF, PECAM1, TIMELESS, PSMC3, TM4SF1, CDA, LAPTM5, PABPC1, PCK2, IFNGR2, NEDD4, SLC1A1, NOS1, GHITM, MCCC1,
DCPS, MIA2, CLIC3, GOLT1B, MMP7, SPHK1, ZNF354A, SAMM50, CCDC88A, POLR2F, C1QTNF5, BDKRB2, CCNL2, VPS13B, COBLL1, HPCA, LYPD1, SDCCAG8, PLCL1, MXRA7, ATRNL1, PHF1, OLFML1, STK38L, ULK2

Link: http://ctdbase.org/detail.go?type=disease&acc=MESH:D006330
